Organism: Homo sapiens
Source: Harmonizome dataset DISEASES Text-mining Gene-Disease Association Evidence Scores 2025
Set type: disease
Association: gene-disease associations from automated text-mining of biomedical literature
Measurement: association by text-mining

Genes (692):
PRICKLE4, PRICKLE3, PRICKLE2, PRICKLE1, PRSS56, MFRP, KIF21A, VANGL2, PHOX2A, PTPRU, TMEM98, BEST1, VANGL1, GUCY2D, ANKRD6, CHN1, CEP290, CELSR1, RPGRIP1, TUBB3, DVL1, NYX, RPE65, AIPL1, CACNA1F,
PAX6, ROBO3, CABP4, RDH12, CDH17, LCA5, SPATA7, MYRF, GNAT2, INVS, CNGA3, KERA, TULP1, NR2E3, IQCB1, FRMD7, CNGB3, GJD2, CRX, RPGR, TSPAN10, PMM2, VSX2, SMAD9, ZC3H11B,
ABCA4, CELSR3, GPR143, SCRIB, DVL2, SALL4, OPN4, B4GALT7, DAAM1, WNT11, PDE6C, OTX2, FZD6, TRIM8, CHD7, MAFB, IFT140, ZC4H2, RS1, PCDH11X, FZD3, PDE6H, ALMS1, TUBB2B, LRAT,
OCA2, C1QTNF5, PITX2, MOG, CYLC1, RDH5, IGF1, COL11A1, WDPCP, FBN1, CELSR2, RD3, FOXE3, FOXC1, FAM111A, NOG, VSX1, CTNNB1, KCNV2, DVL3, TMEM11, TRPM1, TSPAN12, BBS1, RHO,
INS, NMNAT1, GRM6, GDF6, SLC38A8, IMPDH1, MAF, PARD3, COL25A1, LRIT3, AHI1, FZD4, MECP2, PRPH2, FZD9, CKM, B3GALT6, MUSK, CKB, CKMT2, CKMT1B, SIX6, OSCAR, OPN5, NPHP1,
CACNA1A, MYOC, FZD7, RHOA, POMC, NF1, FMR1, RPGRIP1L, XYLT1, MYH14, NAA10, CRP, ZNF408, PCMTD1, PATJ, SHH, POLG, PDE6G, EFNB1, GPR179, DCHS1, WNT5A, FZD2, CMSS1, COL2A1,
MGST2, LGALS4, RLBP1, NDP, CACNA1E, OPA3, HESX1, PLEKHA7, USH2A, BMP4, RASGRF1, CDC42, PRPF31, SNRPN, PHOX2B, PTK7, PAX2, KCNJ13, TUBA1A, LRP5, CT47B1, FGFR2, TMEM67, CLVS1, CRB1,
AXL, BBS2, B3GAT3, HRK, OPN1LW, FGFR3, SIX3, SLC39A13, CRYBA1, HOXB1, TGFB1, CRYBA4, PITX3, NAA15, FZD1, RYK, ZNF469, HPS5, ALB, NIPBL, ZNF644, MAGEL2, NPHP4, POMGNT1, FAT4,
CFH, UNC80, GET1, OFD1, RP1L1, CC2D2A, FAM50A, COL9A1, MKRN3, WNT9B, HPS3, RD3L, IQSEC2, RGS9BP, TYR, CDS1, ADNP, KCNQ5, PDE6B, LAMA2, NRL, DTHD1, ALG6, ADAMTSL4, MYO7A,
CACNA2D4, DNAH8, FAM25C, CHAMP1, GJA8, ZMAT4, LCA5L, LRMDA, SNTB1, ZIC2, ACE, CRYBB1, APLP2, GJA3, SOX2, LOXHD1, UBE3A, KIF11, KMT2D, FZD5, STT3A, RAB11A, COL4A4, CRYBB2, ABCB10,
BBS10, OPHN1, ELN, ASXL3, SOX3, HPS6, ARL13B, ESX1, CHST6, FGF8, GAPDH, CNNM4, GNB3, SLC4A11, CPLANE1, ARMS2, WFS1, POMT2, SCO2, B3GLCT, CP, CNTLN, MATK, SALL1, NDUFAF7,
MERTK, DCN, EGR1, AURKA, CHST14, ECEL1, EGF, SLC24A5, ALG2, BLOC1S3, COL9A2, SLC45A2, LTBP2, TGFB2, GFAP, EVC2, ANTXRL, WNT4, PIGL, LRP2, PIGK, MRTFA, P4HTM, SURF1, TGFBI,
TSHR, BBS4, ADAMTS19, MYH3, PRR12, CCNQ, ARID1B, CDKL5, NR2F1, COL11A2, CDH1, BTD, SDCCAG8, ATP6V0A2, RERE, ERCC6, RAB5A, FGF10, MYH13, FGF2, ENKD1, COL18A1, ELP4, WDR37, FKBP14,
CHN2, BMP7, POMT1, UNC79, VPS13B, TMEM216, BDNF, IL6, CHRNG, IFT38, SATL1, FGF3, MYOD1, TBL1X, ZNRF3, PTRH2, CHRD, DACT1, NFIX, CRB2, CYP1B1, PIGT, TYRP1, PDE6A, WNT1,
LMX1B, FGF9, NHSL1, TMEM126A, PCNT, TCIRG1, SH3BGR, TENM3, TG, COL4A1, STRA6, GNRH1, TBX1, MPI, SHISA6, ADAMTS18, AJM1, TMEM237, TFAP2A, GH1, FGF7, ACTG1, COL4A3, PI15, BRAT1,
ALDH1A2, CRYGS, BBS7, SPG7, FAT2, ACTB, POMGNT2, FLNA, RNMT, VIPR2, FN1, TSEN54, MYT1L, ALG12, PTCH1, PAX7, GABRB3, FGF4, KIF7, POTEC, RCVRN, FOXG1, AXIN1, IFT88, OPN1MW,
IDUA, NRXN1, MBP, FBN2, LUM, JUN, HCCS, CNGB1, MPLKIP, ADGRG1, EPHA1, PDE6D, FOXP1, COL5A1, DTNBP1, ADAR, GATAD2B, C3orf18, FGF17, PRDM5, TUBA8, BBS12, IGFBP3, GLRA2, HGF,
BFSP2, ZGRF1, WNT3, PEX26, COL8A2, FGF6, NPLOC4, SERINC4, LTBP3, GLRA1, FRZB, MITF, NF2, TCTN2, CA8, IFT172, EYS, CREBBP, KLHL11, COL4A5, FAM25A, TUBB4A, PLXND1, ATOH7, FKTN,
CYLC2, SIL1, RBFOX1, TGFB3, CRYAA, FGF20, KAT6B, EYA1, COL1A1, FGF5, FGF18, PLP1, FGF22, TCF4, SAG, FGF16, ADAMTSL2, RAB3GAP1, PTPN11, WT1, TGFBR1, ERCC8, GDI1, BBS9, PQBP1,
AKT1, FGFR1, DISP3, PRL, CRYGD, ADAMTS10, ARHGAP1, HPS4, SLC6A8, COX20, SCN2A, MYO1D, TPO, CHRND, BBS5, FA2H, SHOC2, DRC5, TTC21B, FOXL2, DPM2, TBCE, PLOD1, RSPO1, SMC1A,
NALCN, RASA1, RIMS2, SPECC1L, MED12, DYRK1A, NPHP3, GH2, QSER1, ST18, ALG3, SOS1, MPDZ, P3H2, PXDN, ATP1A3, WNT3A, NSD1, TJP1, TMEM231, GTF2IRD1, TGFBR2, PIGO, PEX6, GJA1,
SHANK3, NEXMIF, DLG1, GRK1, RARB, SLC36A2, AGAP9, NT5C3A, IFNB1, REV3L, WNT2, MKS1, SLC39A5, FAM53A, XYLT2, RAB8A, GDNF, FSCB, CRYBB3, LRPAP1, TXLNG, GUCY2F, PTH, LRP4, STXBP1,
UBE3B, FJX1, SYNGAP1, PAX3, SOX10, ANKFN1, NKD1, GADD45G, EXOC2, FAM161A, PXDNL, NGF, NKD2, PIGV, GNAO1, BANF1, NAXE, SGSH, ATF6, WNT7A, COL9A3, SYT1, MFSD8, NDE1, PLEK,
SLC35C1, ALDH1A3, SH3BGRL, BMP2, POLR3A, PIGY, ARSB, HOXA1, JAG1, BMP8A, RAB3GAP2, STARD13, GLI2, PGAP2, SOX11, KIF3A, TNF, KDM5C, WDR62, A2ML1, ARR3, TUBB6, GNB1, PLEK2, PROKR2,
HNF4A, CPAMD8, SACS, NDN, PIGQ, TH, PURA, EFNA5, ARV1, GZMM, HS6ST1, GLI3, CLN3, TSEN2, ADAMTS17, CHD4, EFTUD2, AMMECR1, CNTF, CTNNA1, F2, AFF2, TTC8, PDSS1, TTLL5,
BLOC1S6, TRPM3, CYCS, PRPF8, ALG11, SCN1A, ACO2, NR2F2, TGIF1, CSH2, F3, PPP3CA, IL1B, TTLL10, PNMA2, CSH1, DAG1, BICC1, CD55, EDN1, GMPPA, IFT43, PDE11A, MTOR, ARL16,
EDN2, GDF3, KIAA0586, TMTC3, SMARCA4, CLCN7, MYF5, GLRB, GCG, CA5B, GMDS, AP1AR, ADNP2, SMARCA2, SYP, CNTN4, PRR14L, DMD, CHD8, MBD5, GLB1, GALNS, TMEM129, OSTM1, ANKRD11,
MIP, BMP8B, PRPS1, FAM241A, WDR35, POLR3B, PEX16, MMP9, NLGN1, CFB, H3-3B, WNT7B, TMCO1, TES, AHDC1, H3C12, H3C13

Gene set: Hyperopia
